MRPS30
Homo sapiens, Enrichr library BioPlex 2017

Set type: proteins that physically interact with the named protein or belong to its complex
Resource: http://bioplex.hms.harvard.edu/

Genes (60):
CLPP, FGF8, GADD45GIP1, GTPBP10, HSPD1, MALSU1, MRM3, MRPL1, MRPL10, MRPL11, MRPL12, MRPL13, MRPL14, MRPL15, MRPL16, MRPL17, MRPL18, MRPL19, MRPL2, MRPL20, MRPL21, MRPL22, MRPL23, MRPL24, MRPL27,
MRPL28, MRPL3, MRPL30, MRPL32, MRPL33, MRPL34, MRPL35, MRPL37, MRPL38, MRPL39, MRPL4, MRPL40, MRPL41, MRPL42, MRPL43, MRPL44, MRPL45, MRPL46, MRPL47, MRPL48, MRPL49, MRPL50, MRPL51, MRPL52, MRPL53,
MRPL55, MRPL57, MRPL58, MRPL9, MRPS18A, PMPCA, RPL26L1, RPL36AL, RPS8, ZMYND19
